Organism: Homo sapiens
Source: DSigDB
Evidence: Therapeutic Target Database

Inhibitor (4):
APH1B BACE1 PSEN1 PSEN2

Drug s (1):
- BACE1 (beta-secretase 1)

Compound: Tarenflurbil
